microRNA set: GO0046580 negative regulation of ras protein signal transduction
Species: Rattus norvegicus
Database: miEAA, miRWalk GO mature

microRNAs (3):
- rno-miR-132-3p
- rno-miR-212-3p
- rno-miR-335
